Transcription factor: ZNF730 (zinc finger protein 730)
Species: Homo sapiens
Database: ChEA3, ARCHS4 co-expression library
Content: the 300 genes whose expression follows the factor's most closely across public RNA-seq samples

Co-expressed genes (300):
DNAJB7, ARAFP2, RPS26P52, CST13P, SOHLH2, SCP2D1, TDRP, ANKRD26P1, SPMAP2L, SUMO1P3, SUMO1, CLCN3P1, COX8C, MOV10L1, ATXN3L, OR2H1, RSL24D1P5, IL6RP1, TMCO2, USP17L23, CLCN3, SUMO1P2, ITGB1BP1, EQTN, UBXN8,
ZNF92P2, MTATP6P9, IGKV2D-19, MRPS28, ESF1, SPATA31C1, KIF18BP1, HPSE2, MTND2P20, SLC25A5P1, OR7E104P, ERICH2, HMGB1P18, SPACA4, ART2P, SMIM10L1, ZNF705D, GAPDHS, RPS26P30, GTSF1L, USP6, CNOT8, POTEH, ZNF606, CFAP20,
KIF4B, ERCC6L2, MTCO2P7, PRM1, ZNF72BP, SUMO1P4, GXYLT1P6, TMEM191A, OR8B9P, XPNPEP3, CCDC13, TPTE2P3, ZNG1E, SSX2IP, HELLS, ACSBG2, NCOR1P1, NPIPB6, ZNF849P, NACA2, IQCF2, SLC35G3, SRP9, RGS22, ZNF725P,
RGSL1, TMSB15A, HSPA14, FAM209B, SLC35H1, SLC9A7P1, WBP2NL, TRBV7-3, FAM209A, GABRA3, H2AZ1, SPATA31E3P, PDK1, CBX5, ZNF738, ZDHHC6, LINC01347, PANK1, AGAP4, H2AP, ZNF43, PACS2, HDAC2, DUXAP1, ZNG1A,
MORF4L1, PARP2, HMGB1, MTND4P30, ICE2P2, CXADR, ZNF355P, ACSM2A, RPS2P25, ZNF705B, NR6A1, MSH2, MAD2L1, ZNF480, WNK3, EFCAB3, IDH1, SGO1, POTEC, DHX36, PITPNB, GINS1, WRN, TPTE2P6, LRAT,
ZNF780A, NPIPB15, HRH4, FZD3, SEC14L1, SUMO2, ENAH, CRIPTO, DNAH14, LDHB, STMN1, OR7E33P, NAE1, TERF1, DNA2, SINHCAF, CCDC60, FKBP3, WDHD1, NASP, KLF8, BRD1, KLHL7, PAICS, SLC31A1P1,
BNIP3P17, TSPAN6, CDH2, FAM81B, ZIC2, BCAT1, RAD51AP1, RO60, CCDC90B, COX7C, TET1, ZNF209P, SALL4, BARD1, EFHC1, ZNF826P, ZNF93, NBEAL1, EFCAB13, ATAD5, NUP107, CSRP2, CD46P1, MMS22L, ZNF695,
DAPL1, GTF2IP12, ANKRD18CP, OR5M2P, SLC16A1, ZIC3, SMC3, L1TD1, GULP1, RBBP4, ABHD12B, ACVR2B, OR5K3, USP44, TMSB15B, SNRPE, IGDCC4, HAUS1, ZNF785, AASS, GLB1L, HACD3, ZNF260, HMGCS1, TMEM97,
MSMO1, GINS2, NREP, TMEM114, RPL7P28, PCLAF, HMGB3, MRPL42, ZNF254, CENPK, PRKN, UBE2W, RAB6C-AS1, MARCKS, SLC7A3, KLHDC9, AUNIP, PTBP2, CCDC28A-AS1, N4BP2, GJC1, DUX4L28, RANBP17, RAB5C, TTK,
ACAT2, ZNF273, FDFT1, SNHG33, ZNF286A, MTF2, SUV39H2, TEX10, ANXA11, CCDC63, PTPRVP, ZFP42, RSL24D1P11, FNBP1L, CKB, ZGRF1, WDR82P1, FANCL, ELOVL6, HNRNPA1, BRCA2, UBE2V2, ZNF850, SRSF3, ERVW-1,
PARPBP, TRIM71, CCDC138, ZNF626, EIF4E, KLHL23, PRPF39, GMNN, HMGCR, WSB1, SNX21, TAF1L, FAM9B, ADH5, CHEK1, SOX11, KIF15, CENPU, INTU, PPIL3, SDF4, DNM2, MSH6, CKS2, RAN,
MINK1, ZNF138, TMEM233, IL17RD, CCNG1, ZNF444, SALL2, CDK1, FOXD4L6, UBE2Q2P2, MFAP2, POLR3G, VASH2, TLE5, NUCB1, ZNF514, FAM135B, VWA3B, NPAP1P3, RAD54B, CA14, NSUN6, RMI1, XRCC5, PFN2
